Relations of Homo sapiens ACOT7 in MSigDB transcription factor motif sets, through Pathway Commons

ACOT7 has its expression controlled by HNF4A; HSF1; HSF2; PPARA [PMID 19710929]; SPI1.